Organism: Homo sapiens
Source: miEAA, miRTarBase mature

microRNAs (50):
- hsa-let-7a-5p
- hsa-let-7b-5p
- hsa-let-7c-5p
- hsa-let-7d-5p
- hsa-let-7e-5p
- hsa-let-7f-5p
- hsa-let-7g-5p
- hsa-let-7i-5p
- hsa-miR-1227-3p
- hsa-miR-124-3p
- hsa-miR-127-5p
- hsa-miR-1273h-5p
- hsa-miR-136-5p
- hsa-miR-149-3p
- hsa-miR-18a-3p
- hsa-miR-26b-5p
- hsa-miR-30b-3p
- hsa-miR-3192-5p
- hsa-miR-3689a-3p
- hsa-miR-3689b-3p
- hsa-miR-3689c
- hsa-miR-377-5p
- hsa-miR-382-5p
- hsa-miR-3927-3p
- hsa-miR-4252
- hsa-miR-4451
- hsa-miR-4458
- hsa-miR-4500
- hsa-miR-4537
- hsa-miR-455-3p
- hsa-miR-4635
- hsa-miR-4728-5p
- hsa-miR-490-3p
- hsa-miR-5186
- hsa-miR-550b-2-5p
- hsa-miR-584-3p
- hsa-miR-6086
- hsa-miR-6499-3p
- hsa-miR-6516-5p
- hsa-miR-6779-5p
- hsa-miR-6780a-5p
- hsa-miR-6785-5p
- hsa-miR-6799-5p
- hsa-miR-6814-5p
- hsa-miR-6831-5p
- hsa-miR-6883-5p
- hsa-miR-7106-5p
- hsa-miR-7843-3p
- hsa-miR-7851-3p
- hsa-miR-98-5p

microRNA set: FAM105A
